Disease: Rett Syndrome
Species: Homo sapiens
Database: DisGeNET, all sources
UMLS: C0035372
Class: Disease or Syndrome

Score 0.3 or more (6):
- MECP2 (methyl-CpG binding protein 2)
- CDKL5 (cyclin dependent kinase like 5)
- GABBR2 (gamma-aminobutyric acid type B receptor subunit 2)
- EGR2 (early growth response 2)
- FOXG1 (forkhead box G1)
- PTPN1 (protein tyrosine phosphatase non-receptor type 1)

Score 0.1 to 0.3 (4):
BDNF, CREBBP, RHOBTB2, CXXC1

Score below 0.1, mostly text-mined (224):
EIF4E, OPN1LW, PAG1, PCBP4, DLX5, IGF1, CREB1, SYN1, NTNG1, SLC12A5, NTNG2, EP300, IL1B, MEF2C, FXYD1, TH, UBE3A, RECQL4, AKT1, CAT, RUNX2, SCARB1, CHRNA7, ELANE, IGFBP3,
LEP, MBD1, POMC, SCN1A, SLC12A2, STXBP1, TAC1, MBD2, HDAC6, TUBA1B, WDR45, HDAC8, TET1, SHANK3, ABR, ACTB, ADARB1, AGER, ALB, ALOX15, SLC25A4, APOE, ARSD, ATRX, KIF1A,
BCL2, BLM, C1QA, C1QB, C1QC, CDR2, CHAT, CLU, CSTB, DLX6, DNM1, DYNC1H1, DNMT1, EDN2, ENO2, FBP1, FGF2, FGF4, FMR1, FOLR1, FOLR2, MTOR, GABBR1, GABRA3, GABRB3,
GABRD, GATA4, GDI1, GDI2, GDI2P1, GFAP, GH1, GLRA2, GLUD1, GLUD2, GPM6B, GRIA2, GRIN1, GRIN2B, GRM5, GRM7, GSK3B, GSR, GYPE, HAGH, HDAC2, HOXA1, HPRT1, HTC2, HTR7,
ID1, ID2, ID3, ID4, IGF1R, IGF2, IL1A, IL4, CXCL8, IL9, IL10, IL13, IL15, IRAK1, KCNA2, KCNB1, L1CAM, STMN1, LBR, LDLR, MAP2, MET, MT1A, MT-CO1, NUCLEOLIN,
NDN, NFKB1, NOS2, NUP98, PAFAH1B1, PCDH7, PDE4A, PDK1, PLXNA2, PSEN2, PTH, PTPN4, MOK, RREB1, SLC6A8, SLC18A3, SMN1, SOD1, SOX3, SRI, SRY, STAR, STX5, VAMP7, TAFAZZIN,
TCF4, TRAF6, TTR, UBA1, UBE2I, UBE2V1, VEGFA, VIP, WRN, XRCC1, EOS, ALDH5A1, EPM2A, GLRA3, ECB2, SMC1A, H4C9, H4C1, H4C4, H4C6, H4C12, H4C11, H4C3, H4C8, H4C2,
H4C5, H4C13, H4C14, CASK, FBP2, PER2, ST3GAL5, FUBP1, GPR55, ADIPOQ, TMPRSS11D, NCOR2, ZBTB18, CTCF, DCTN3, CHP1, PHB2, SIRT2, IQSEC2, ZNF629, AMACR, PRPF6, REM1, PCDHB1, HOOK1,
RAB14, MED18, MEG3, PRPF40A, MBD5, ZNF253, PCDH19, TBL1XR1, ZNF436, H4C16, ZNF569, SYT6, DDX53, ARX, MED19, JMJD1C, ZNF763, MALAT1, PEDS1, PEDS1-UBE2V1, MIR146A, H4C15, POTEF, FOXG1-AS1
